Organism: Homo sapiens
Source: ChEA3 tissue library, other lower GI
Content: genes co-expressed with the factor in samples of this tissue

Co-expressed genes (300):
SH3PXD2A TRAM2 FBXL7 BACE1 KCTD10 MMP2 KIRREL1 PXDN ANTXR1 ASAP1 TPM4 KCTD7 KLF7 TIMP2 SLC2A10 C14orf132 NID2 SLC16A2 PARVA FOXJ2 IRS1 S1PR3 MMP14 THBS2 CLMP
GLI2 DPYSL2 PCDHGA7 ARCN1 ACVR1 KIF26B FBLN5 ATP8B2 CDH13 LATS2 AFAP1 VCL ARHGAP23 RBFOX2 SLC41A1 PEAR1 PCDHGB1 SPIRE1 DDR2 DKK3 GPNMB NID1 PCDHGB2 FYCO1 FBXO10
ATP2B4 PRRX1 LOXL2 SRPX2 PCDHGA3 TEAD1 SPOCK1 AXL PCDHGB7 SCRN1 GATAD2B PDGFRB F2R ANTXR2 HOXD10 CUX1 ADAMTS2 SETD7 APBB2 STXBP1 SNX19 UBAP2L CALU EGFR PRKCA
LTBP2 ZBTB4 TGFBI GNA12 XPOT CYP2F2P LAMC1 HTR2B SEC31A FILIP1L LRP1 UBQLN2 MFAP4 LOX FADS2 WNK1 TPP1 KLHL29 PCDHGA4 FRMD6 MPZL1 LPAR1 EVC ZMIZ1 GLI3
PCDHGA12 XPO7 RECK PRNP MTND4P14 EHD3 KIF3C EPAS1 PCDHGA11 MRC2 CTIF RASA3 SERINC4 GIT2 VAT1L RAI14 RP11-730A19.9 HS3ST3A1 PTGFRN PCDHGB5 PCDHGA9 RP11-589M4.4 ALDH1L2 SEC24D TBC1D20
OLFML2A FOXL2NB PCDHGA2 ERMP1 LDB1 TMEM39A COL6A3 ARHGAP24 NDST1 AC000078.5 MAP4 PSD3 FAP BICC1 MXRA7 VAX2 GOLGA7 PLBD2 GPR176 SULF1 NUAK1 ROBO1 SNAI2 RND3 GPR107
MRAS EDA2R BAG2 CASC3 PCDHGB3 SHANK1 PBX1 SEPTIN11 CITED2 PPM1AP1 TAB2 WASF3 MARF1 ST6GALNAC4P1 DPY19L2P5 TRERF1 BCL9L FYN COL5A1 VAMP3 ZMAT3 WNT5A ADGRA2 ZFP36L1 SPARC
AC012065.5 NSMAF CNTNAP1 GJA3 DUSP7 MAP1LC3B PATL1 TTC28 CRTAP RNF4 BDKRB2 COL6A1 ABL1 HCN2 VIM ADARB1 MTMR2 HEG1 KCND2 TSSK5P HTR1B MBNL2 DSEL INSYN2B DIP2C
RP11-438J1.1 PTPN21 DRAM1 ZCCHC24 C1orf198 KLHL10 UBE2R2 COL12A1 TMEM43 COL5A2 VEGFC CRTC3 RAB23 OXTR CREB3L2 IARS1 FNDC3A OCRL FERMT2 KLF17P2 EXT1 TFE3 AC009336.19 PXK SCN8A
STS MEF2D ADAM9 SYPL2 SPRED2 RP4-614C10.1 UBFD1 TGFB1 CDK2AP1 TEX261 FAM219A STON1 PTPRS DOCK11 MYOF FKBP9 MAMLD1 SGCE RHBDD1 WASHC5 FKBP10 GDF1 SYT11 CSRNP2 FSTL1
QRICH1 SSC5D MID2 GPR137B NTF4 NSF CACNA1C SSH1 GAB2 CD44 TMEM185B PIP5K1C MYO5A HTRA1 MTSS2 ULBP2 IGFBP4 SLC1A5 TCAF1P1 SH3PXD2B PPP1R18 SLC35E1P1 LAMA1 CACNA1H SPART
TMEM47 CORO1C GORASP2 MGAT5 ZKSCAN8 PDGFD DIPK1A RANBP9 ARHGEF17 FGF7 CALD1 MSN MASP1 UBE2Z PLSCR4 MANBA UBE4B IGF2R DLC1 RAB7A CLIP3 SHC3 SOCS5 EHD2 DCAF12

Transcription factor: PHF21A (PHD finger protein 21A)
